Organism: Homo sapiens
Source: Enrichr library Rare Diseases AutoRIF Gene Lists
Set type: genes associated with a disease
Resource: https://amp.pharm.mssm.edu/geneshot/

Genes (89):
CCN2 VIP MAG BCR SMAD2 GK IL1B TLE5 TNF NLRP3 TLR7 VCAN SRMS CD44 DAO CCL2 CD163 EFS STH EGFR CYP27B1 TIMP1 SHH CAST CAV1
PKD2 TRIO MARCO MIB1 CBLIF ACTA2 MIP NSF CCL8 ACE NOX4 KIT CHM IHH PHEX CXCL12 COIL DMP1 FGF23 CD68 HMOX1 HP EPO TNN CCR2
MTOR MRAS GAL RAN SMAD7 SRL SNAI1 KY PTH MEPE COL1A1 TGFB1 CD34 CXCL10 LGALS3 RAC1 DCN SMAD3 CAD PTPRC ASL MCC VEGFC CA2 NRL
ITCH GLA CRP ADAR LSS DCC DBT STRADA ABO REN ACR TLR4 PYCARD SMAD4

Gene set: Nephrogenic Systemic Fibrosis
